# MEF2D (myocyte enhancer factor 2D)

Organism: Homo sapiens
Source: ChEA3 tissue library, colon
Content: genes co-expressed with the factor in samples of this tissue

Co-expressed genes (300):
RP11-599B13.6, RAB11B, SP2, POLD4, ABI3, HIC1, OCEL1, RRAS, P2RY6, TAPBPL, P2RY10, TM9SF1, TAB1, IFFO1, TNFSF10, CDK2AP2, CXCR3, FAM120AOS, SIK3, BLNK, LAMTOR1, DEDD, TYROBP, SPIN2B, CIDECP1,
CASP9, BOLA2, TMEM11, MS4A4A, UBALD2, LXN, RABAC1, IL10RB, CYP39A1, IFIH1, PLSCR1, FCER1G, TAPBP, TTC7A, KRTCAP2, SIGIRR, PMS2P7, BTD, COMMD5, MARK2, RBM42, RBKS, MAGEH1, MPC1, MED29,
TCN2, CAPZB, SOX30, GGT5, IL15RA, AIF1, TCIRG1, TECR, ZSWIM4, ABHD8, TMEM131L, TBC1D10A, POLR3GL, TPST2, PTGER2, SUPT5H, TMEM238L, DHRSX, CCL28, FAXDC2, HCFC1R1, ERICH1, CDK9, CCL8, FDX1,
SRPRA, TREX1, FMOD, DEGS2, FXYD1, SMPDL3A, CIAPIN1, RNASE6, COMMD3-BMI1, TPP1, RAB19, SSBP2, PIP4P2, ATG5, SPSB1, RNF146, LMBRD1, VPS37B, WDR48, NCK1, PNPLA7, ARV1, MDK, ATP6V1G1, HCG4P7,
PRR34, PMS2P4, TMPRSS4, SLC25A38, PTGS1, TANGO2, ACOX3, RP11-1021N1.1, DPAGT1, PEX16, PRRT3, ACBD3, AUP1, CD40, ZNF767P, NCSTN, IL2RG, PLA2G10, TIMM10B, HGH1, CD58, NDUFA12, ZXDA, AGK, UNK,
CLEC3B, IGKV3D-15, IGHMBP2, IGKV1-39, TSPO, FAM117A, CTD-2370N5.3, SLC38A12, CST3, CYTH1, CTD-2006C1.13, GALT, PCTP, DTNBP1, UBA7, SPTSSA, TMEM175, HSD17B1, RNF5, SPDEF, GABARAP, IQSEC2, RP11-561C5.4, AC011513.3, SCAMP2,
MAPK7, ARMCX4, PML, MFSD6L, TMEM171, ATP6V0D1, TLDC2, AC104532.2, PIGG, ABCC11, ZNF691, CISD1, RP4-613B23.5, CRBN, MGST2, FRMD1, ZNF771, RTN1, LEMD3, NOXO1, KCNA3, NDRG2, CNKSR1, ELL, THY1,
TXNDC11, MAP1LC3A, CRB3, ZNF580, VSIG4, SPSB3, RWDD3, HMGN3, ZNF706, RP5-862P8.3, ZDHHC13, GEMIN7, ABHD13, NAA38, CNPPD1, GLYCTK, GZMA, TSPAN7, RNASE1, CCDC159, BOLA2B, DAD1, ATP5PO, CD209, MRPS6,
IGKV3D-7, MED30, PRIMPOL, PARP3, SLC66A3, IGKV1D-17, IL3RA, ARF3, ZNRF2, PLEKHB1, MAIP1, DNAJB2, TNFRSF14, RNLS, HCG4B, TMEM176A, BACC1, PCSK1N, REEP4, U2AF1, CHMP6, SRD5A3, PHF11, MIF4GD, PTPN23,
ATOH1, ELMO3, SLC25A20, TMEM273, GIMAP1, DCAF6, TMEM127, TMEM185A, IKBKB, VRK3, STX5, PEX14, MEI1, C1QC, PRMT7, UBE2E2, SPATA2L, CKLF, SIRPG, IP6K2, TICAM2, LTA, DELE1, FKBP2, CMTM7,
IGKV6D-21, BLVRB, CCR10, METTL25, BIN3, CCDC107, NPHP3-ACAD11, CXCL14, DCAKD, CARD16, GORASP1, IGHV4-28, SSR3, BCL2L2-PABPN1, HAVCR2, GRN, FAM174B, ATP6V1F, CARINH, ANG, TMEM26, ALKBH3, B3GNT8, ZNF687, CH17-270A2.2,
C1orf122, XXBAC-BPG181M17.5, COX17, FOXS1, TMEM72, IGKV3-11, RP11-80H5.5, GPR35, RCE1, MARCHF3, CYTIP, CDA, HSD17B7P2, GNG10, ACAA2, KIAA0513, HERPUD2, C1orf162, TRIP4, IGKV1-27, LTC4S, SYVN1, CSF1, GPR108, COMMD7
